microRNA set: RUNX3 regulates NOTCH signaling
Species: Homo sapiens
Database: miEAA, miRPathDB Reactome mature

microRNAs (10):
hsa-miR-6835-5p hsa-miR-30a-3p hsa-miR-200c-3p hsa-miR-9-3p hsa-miR-499b-3p hsa-miR-200b-3p hsa-miR-410-3p hsa-miR-92a-3p hsa-miR-429 hsa-miR-499a-3p
